Organism: Homo sapiens
Source: Rat Genome Database disease ontology annotations
Evidence codes: EXP inferred from experiment; IAGP association of genotype and phenotype

Genes annotated directly (1):
- SLC5A5 (solute carrier family 5 member 5): EXP from CTD; IAGP from ClinVar; IAGP from OMIM; 8 more

Disease: thyroid dyshormonogenesis 1
A familial thyroid dyshormonogenesis that has material basis in homozygous or compound heterozygous mutation in SLC5A5 on chromosome 19p13.11.
Identifier: DOID:0112185
Synonyms: genetic defect in thyroid hormonogenesis 1; Hypothyroidism, Congenital, due to Dyshormonogenesis, 1; iodide accumulation, transport, or trapping defect; iodine accumulation, transport, or trapping defect; SLC5A5-RELATED CONDITION; TDH1
Parent terms: is a autosomal recessive disease; is a familial thyroid dyshormonogenesis
